Organism: Rattus norvegicus
Source: miEAA, GO Annotations indirect mature

microRNAs (6):
- rno-miR-138-5p
- rno-miR-140-5p
- rno-miR-200a-3p
- rno-miR-34a-5p
- rno-miR-93-5p
- rno-miR-9a-5p

microRNA set: regulation of bile acid biosynthetic process (GO:0070857)
